Organism: Homo sapiens
Source: DisGeNET, curated associations
Class: Pathologic Function

Associated genes (30):
- NPPB (natriuretic peptide B): score 0.58; CTD; 1 papers
- ADCY5 (adenylate cyclase 5): score 0.30; CTD; 1 papers
- ADRB2 (adrenoceptor beta 2): score 0.30; CTD; 1 papers
- AGT (angiotensinogen): score 0.30; CTD; 3 papers
- FAS (Fas cell surface death receptor): score 0.30; CTD; 1 papers
- ATM (ATM serine/threonine kinase): score 0.30; CTD; 1 papers
- ATP1A3 (ATPase Na+/K+ transporting subunit alpha 3): score 0.30; CTD; 1 papers
- ATP2A2 (ATPase sarcoplasmic/endoplasmic reticulum Ca2+ transporting 2): score 0.30; CTD; 1 papers
- CSF3 (colony stimulating factor 3): score 0.30; CTD; 2 papers
- CTNNB1 (catenin beta 1): score 0.30; CTD; 1 papers
- EPHX2 (epoxide hydrolase 2): score 0.30; CTD; 1 papers
- IDH2 (isocitrate dehydrogenase (NADP(+)) 2): score 0.30; CTD; 1 papers
- IL6 (interleukin 6): score 0.30; CTD; 1 papers
- INS (insulin): score 0.30; CTD; 1 papers
- NR3C2 (nuclear receptor subfamily 3 group C member 2): score 0.30; CTD; 1 papers
- NFE2L2 (NFE2 like bZIP transcription factor 2): score 0.30; CTD; 1 papers
- PIK3CA (phosphatidylinositol-4,5-bisphosphate 3-kinase catalytic subunit alpha): score 0.30; CTD; 1 papers
- PLAT (plasminogen activator, tissue type): score 0.30; CTD; 1 papers
- PLN (phospholamban): score 0.30; CTD; 1 papers
- RAC1 (Rac family small GTPase 1): score 0.30; CTD; 1 papers
- SOD2 (superoxide dismutase 2): score 0.30; CTD; 1 papers
- TLR4 (toll like receptor 4): score 0.30; CTD; 1 papers
- TNNT2 (troponin T2, cardiac type): score 0.30; CTD; 1 papers
- VDAC1 (voltage dependent anion channel 1): score 0.30; CTD; 1 papers
- PLPP3 (phospholipid phosphatase 3): score 0.30; CTD; 1 papers
- ITLN1 (intelectin 1): score 0.30; CTD; 1 papers
- MFF (mitochondrial fission factor): score 0.30; CTD; 1 papers
- FNDC5 (fibronectin type III domain containing 5): score 0.30; CTD; 1 papers
- MIR125B2 (microRNA 125b-2): score 0.30; CTD; 1 papers
- MIR761 (microRNA 761): score 0.30; CTD; 1 papers

Disease: Ventricular Dysfunction, Left
UMLS: C0242698
